FERROUS SULFATE
Homo sapiens, DGIdb

Targets (4):
- CYP3A4 (cytochrome P450 family 3 subfamily A member 4): DTC
- CYP1A2 (cytochrome P450 family 1 subfamily A member 2): DTC
- CYP2C9 (cytochrome P450 family 2 subfamily C member 9): DTC
- CYP2D6 (cytochrome P450 family 2 subfamily D member 6 (gene/pseudogene)): DTC
